microvillus organization (GO:0032528)
Mus musculus, miEAA, GO Annotations indirect mature

microRNAs (9):
mmu-miR-541-5p mmu-miR-5101 mmu-miR-149-5p mmu-miR-425-5p mmu-miR-17-5p mmu-miR-432 mmu-miR-470-5p mmu-miR-3964 mmu-miR-181a-5p
